microRNA set: regulation of CAMKK-AMPK signaling cascade (GO:1905289)
Species: Homo sapiens
Database: miEAA, GO Annotations indirect mature

microRNAs (11):
hsa-let-7b-5p, hsa-miR-106b-5p, hsa-miR-16-5p, hsa-miR-17-5p, hsa-miR-205-5p, hsa-miR-26b-5p, hsa-miR-324-5p, hsa-miR-335-5p, hsa-miR-421, hsa-miR-582-3p, hsa-miR-582-5p
